Organism: Rattus norvegicus
Source: Gene Ontology annotations
Aspect: biological process
Evidence codes: IEA electronic annotation; IMP mutant phenotype; ISO sequence orthology

Genes annotated directly (5):
- Col5a1 (collagen type V alpha 1 chain): involved in, ISO
- Col5a2 (collagen type V alpha 2 chain): involved in, ISO
- Gas1 (growth arrest-specific 1): acts upstream of or within, ISO
- Nipbl (NIPBL, cohesin loading factor): involved in, IEA; ISO
- Stau2 (staufen double-stranded RNA binding protein 2): involved in, IMP PMID:22940085

Further genes annotated to more specific terms (183):
Rpgr Adamts9 Ndp Flt1 Pax2 Ephb1 Mfsd2a Agtpbp1 Foxe3 Tdrd7 Pax6 Foxn4 Tulp1 Sp3 Casz1 Alms1 Aldh1a1 Notch2 Sox1 Dscam Jag1 Prdm1 Tenm3 Rom1 Ring1
Sp1 Samd11 Hipk1 Fat3 Foxl2 Arl6 Rbp3 Mfap2 Col8a1 Hcn1 Naglu Mfn2 Ppp2r3a Ahi1 Ikzf1 Cited2 Faslg Rarb Lrp5 Pitx2 Cnga3 Mir23a Crb2 Vsx1 Nr2e3
Fjx1 Irx6 Efemp1 Sdk2 Impg2 Zhx2 Ttc8 Bax Ccdc66 Frs2 Mir183 Mfrp Atp8a2 Gdf11 Rdh13 Mir124-2 Sox9 Kdm2b Sox4 Rs1 Pde6c Fat1 Ptf1a Megf11 Nrl
Lhx1 Slc1a1 Hmgn1 Tfap2a Irx5 Phactr4 Thy1 Prkci Slc4a7 Man2a1 Yy1 Tbx2 Atf4 Pou2f1 Mir145 Lrp6 Vhl Vsx2 Nectin1 Cabp4 Mir124-3 Abi2 Cryaa Aqp1 Ntrk2
Vegfa Aldh1a3 Ptprm Stra6 Mfap5 Vax2 Large1 Twist1 Dzank1 Rorb Lctl Fzd5 Bbs4 Prom1 Pitx3 Bcar3 Bmp4 Rpe65 Prox2 Sox2 Epha2 Gli3 Stat3 Ctnnb1 Tfap2b
Olfm3 Cfh Zeb1 Dll1 Crygb Fgfr3 Fbn1 Ptn Rho Otx2 Tsku Prox1 Nf1 Tspan12 Nectin3 Trpm1 Foxf2 Bhlhe23 Rp1 Fscn2 Th Six3 Fbn2 Rbp4 Ift122
Grk1 Arid1a Gnat1 Kdr Crb1 Mir124-1 Gngt1 Sox11 Ephb2 Meis1 Ihh Gnat2 Sox8 Rpgrip1 Bmp7 Mir182 Bhlhe22 Mir96 Tbc1d20 Pdgfb Ski Bak1 Col8a2 Rarg Bbs10
Aqp5 Psen1 Dio3 Hif1a Hipk2 Cdon Calb1 Samd7

GO term: eye morphogenesis
The process in which the anatomical structures of the eye are generated and organized.
Identifier: GO:0048592
Parent terms: is a sensory organ morphogenesis; part of eye development
Child terms with annotated genes: eye photoreceptor cell differentiation (65); retinal cell programmed cell death (3); embryonic eye morphogenesis (37); post-embryonic eye morphogenesis (10); camera-type eye morphogenesis (157)
